Disease: sepiapterin reductase deficiency
Species: Xenopus tropicalis
Database: Alliance of Genome Resources disease annotations
Description: A dystonia characterized by sustained muscle contractions with diurnal fluctuations, axial hypotonia, oculogyric crises, delays in motor and cognitive development and severe dopamine and serotonin deficiencies that has material basis in mutation in the SPR gene on chromosome 2p resulting in sepiapterin reductase deficiency.
Identifier: DOID:0111168
Synonyms: dopa-responsive dystonia due to sepiapterin reductase deficiency; DRD due to SRD; SPR deficiency; SRD
Parent terms: is a autosomal dominant disease; is a autosomal recessive disease; is a dystonia; is a inherited metabolic disorder; is a Psychomotor Disorders
Evidence codes: IEA electronic annotation

Associated genes (1):
- spr (sepiapterin reductase): implicated via orthology, IEA based on SPR (Hsa)
